Organism: Homo sapiens
Source: Probes & Drugs

Targets (4):
- MME (membrane metalloendopeptidase): biochemical pActivity 8.62
- ACE2 (angiotensin converting enzyme 2): biochemical pActivity 8.8
- ACE (angiotensin I converting enzyme): biochemical pActivity 6.7
- CPA1 (carboxypeptidase A1): biochemical pActivity 4.82

Compound: PD218607
